positive regulation of keratinocyte proliferation
Canis lupus familiaris, Gene Ontology annotations

Any process that increases the rate, frequency or extent of keratinocyte proliferation. Keratinocyte proliferation is the multiplication or reproduction of keratinocytes, resulting in the expansion of a cell population.

Identifier: GO:0010838
Parent terms: is a regulation of keratinocyte proliferation; is a positive regulation of epithelial cell proliferation
Regulates: positively regulates keratinocyte proliferation
Aspect: biological process
Evidence codes: IEA electronic annotation; ISS sequence or structural similarity

Genes annotated directly (2):
- TGM1 (transglutaminase 1): involved in, IEA; ISS
- YAP1 (Yes1 associated transcriptional regulator): involved in, ISS; IEA

Genes annotated directly: involved in, IEA (4):
NOTCH2, STXBP4, EXTL3, FGF10
